# GO0048565 digestive tract development

Organism: Rattus norvegicus
Source: miEAA, miRWalk GO mature

microRNAs (4):
rno-miR-145-5p, rno-miR-29b-3p, rno-miR-494-3p, rno-miR-9a-5p
